# Itgb8

Organism: Mus musculus
Source: miEAA, NPInter mature

microRNAs (52):
- mmu-miR-488-3p
- mmu-miR-1942
- mmu-miR-181d-5p
- mmu-miR-181c-5p
- mmu-miR-142a-3p
- mmu-miR-340-3p
- mmu-miR-143-3p
- mmu-miR-290a-3p
- mmu-miR-1928
- mmu-miR-374b-3p
- mmu-miR-101a-3p
- mmu-miR-466l-3p
- mmu-miR-181b-5p
- mmu-miR-302b-3p
- mmu-miR-677-5p
- mmu-miR-338-3p
- mmu-miR-467d-3p
- mmu-miR-222-3p
- mmu-miR-106a-5p
- mmu-miR-221-3p
- mmu-miR-20a-3p
- mmu-miR-218-2-3p
- mmu-miR-1960
- mmu-miR-467b-3p
- mmu-miR-467c-5p
- mmu-miR-152-3p
- mmu-miR-543-3p
- mmu-miR-344-3p
- mmu-miR-302d-3p
- mmu-miR-148b-3p
- mmu-miR-292a-3p
- mmu-miR-200a-3p
- mmu-miR-291b-3p
- mmu-miR-1955-5p
- mmu-miR-181a-5p
- mmu-miR-291a-3p
- mmu-miR-106b-3p
- mmu-miR-294-3p
- mmu-miR-154-3p
- mmu-miR-467a-3p
- mmu-miR-302c-3p
- mmu-miR-676-3p
- mmu-miR-295-3p
- mmu-miR-148a-3p
- mmu-miR-20b-3p
- mmu-miR-105
- mmu-miR-302a-3p
- mmu-miR-382-3p
- mmu-miR-17-3p
- mmu-miR-6383
- mmu-miR-93-3p
- mmu-miR-421-3p
